# proparacaine

Organism: Homo sapiens
Source: DSigDB
Evidence: approved drug, ChEMBL activity

Targets (1):
- CYP1A2 (cytochrome P450 family 1 subfamily A member 2): AC50 5011.87 nM
